microRNA set: mir-129
Organism: Homo sapiens
Source: miEAA, miRBase Family precursor

microRNAs (2):
- hsa-mir-129-2
- hsa-mir-129-1
